Organism: Mus musculus
Source: PathWhiz, Enrichment Map gene sets
Note: members projected from human orthologs

Genes (17):
- Gpi1 (glucose-6-phosphate isomerase 1)
- Galm (galactose mutarotase)
- Eno1b (enolase 1B, retrotransposed)
- Bpgm (2,3-bisphosphoglycerate mutase)
- Pgm1 (phosphoglucomutase 1)
- Mpc1 (mitochondrial pyruvate carrier 1)
- Slc2a2 (solute carrier family 2 (facilitated glucose transporter), member 2)
- Pck1 (phosphoenolpyruvate carboxykinase 1, cytosolic)
- Aldob (aldolase B, fructose-bisphosphate)
- Fbp1 (fructose bisphosphatase 1)
- G6pc1 (glucose-6-phosphatase catalytic subunit 1)
- Pgam1 (phosphoglycerate mutase 1)
- Pank3 (pantothenate kinase 3)
- Pgam2 (phosphoglycerate mutase 2)
- Tpi1 (triosephosphate isomerase 1)
- Pcx (pyruvate carboxylase)
- Slc25a11 (solute carrier family 25 (mitochondrial carrier oxoglutarate carrier), member 11)

Pathway: Gluconeogenesis
Identifier: PW088242
